TG(18:1(9Z)/20:5(5Z,8Z,11Z,14Z,17Z)/22:5(4Z,7Z,10Z,13Z,16Z))
Homo sapiens, Harmonizome dataset HMDB Metabolites of Enzymes

Link: http://www.hmdb.ca/metabolites/HMDB50233
Set type: metabolite
Association: protein-metabolite associations by manual literature curation
Measurement: association by literature curation

Genes (34):
- APOE (apolipoprotein E)
- LIPA (lipase A, lysosomal acid type)
- LIPF (lipase F, gastric type)
- PLB1 (phospholipase B1)
- PNLIP (pancreatic lipase)
- APOA5 (apolipoprotein A5)
- DGAT1 (diacylglycerol O-acyltransferase 1)
- CES1 (carboxylesterase 1)
- APOA4 (apolipoprotein A4)
- PNPLA3 (patatin like domain 3, 1-acylglycerol-3-phosphate O-acyltransferase)
- MTTP (microsomal triglyceride transfer protein)
- SLC27A1 (solute carrier family 27 member 1)
- CETP (cholesteryl ester transfer protein)
- PNPLA4 (patatin like domain 4, phospholipase and triacylglycerol lipase)
- CD36 (CD36 molecule (CD36 blood group))
- LIPG (lipase G, endothelial type)
- CPT1B (carnitine palmitoyltransferase 1B)
- LPL (lipoprotein lipase)
- P4HB (prolyl 4-hydroxylase subunit beta)
- PNLIPRP2 (pancreatic lipase related protein 2 (gene/pseudogene))
- LIPC (lipase C, hepatic type)
- APOC3 (apolipoprotein C3)
- CPT1A (carnitine palmitoyltransferase 1A)
- LIPE (lipase E, hormone sensitive type)
- CEL (carboxyl ester lipase)
- CPT2 (carnitine palmitoyltransferase 2)
- MOGAT1 (monoacylglycerol O-acyltransferase 1)
- APOA1 (apolipoprotein A1)
- DGAT2 (diacylglycerol O-acyltransferase 2)
- MOGAT3 (monoacylglycerol O-acyltransferase 3)
- MGLL (monoglyceride lipase)
- APOB (apolipoprotein B)
- PNLIPRP1 (pancreatic lipase related protein 1)
- MOGAT2 (monoacylglycerol O-acyltransferase 2)
